# PMC6746018 F1

Organism: Homo sapiens
Source: Enrichr library PFOCR Pathways 2023
Set type: genes read from a pathway figure of a published paper
Resource: https://pfocr.wikipathways.org/

Genes (10):
- KRAS (KRas proto-oncogene, GTPase)
- MTOR (mechanistic target of rapamycin kinase)
- SOS1 (SOS Ras/Rac guanine nucleotide exchange factor 1)
- CBL (Cbl proto-oncogene)
- GRB2 (growth factor receptor bound protein 2)
- BRAF (B-Raf proto-oncogene, serine/threonine kinase)
- NF1 (neurofibromin 1)
- NRAS (NRAS proto-oncogene, GTPase)
- PDK1 (pyruvate dehydrogenase kinase 1)
- HRAS (HRas proto-oncogene, GTPase)

Study: PMC6746018
